ICD10:L279
Homo sapiens, DISEASES (Jensen lab), knowledge channel; confidence from 1 to 5

Genes annotated directly (7):
- ACTG1 (actin gamma 1): confidence 2, AmyCo | confidence 4, AmyCo
- KRT1 (keratin 1): confidence 3, AmyCo | confidence 4, AmyCo; UniProtKB-KW | confidence 5, MedlinePlus
- KRT14 (keratin 14): confidence 3, AmyCo | confidence 4, AmyCo; UniProtKB-KW | confidence 5, MedlinePlus
- GSN (gelsolin): confidence 4, AmyCo | confidence 5, MedlinePlus
- ACTB (actin beta): confidence 2, AmyCo | confidence 4, AmyCo
- LGALS7 (galectin 7): confidence 2, AmyCo | confidence 4, AmyCo
- KRT5 (keratin 5): confidence 3, AmyCo | confidence 4, AmyCo; UniProtKB-KW | confidence 5, MedlinePlus

Genes annotated directly: confidence 5, MedlinePlus (119):
- ABCA12 (ATP binding cassette subfamily A member 12)
- ADGRE2 (adhesion G protein-coupled receptor E2)
- AIRE (autoimmune regulator)
- ALDH18A1 (aldehyde dehydrogenase 18 family member A1)
- ALOX12B (arachidonate 12-lipoxygenase, 12R type)
- ALOXE3 (arachidonate epidermal lipoxygenase 3)
- ANGPT1 (angiopoietin 1)
- ATP2A2 (ATPase sarcoplasmic/endoplasmic reticulum Ca2+ transporting 2)
- ATP2C1 (ATPase secretory pathway Ca2+ transporting 1)
- ATP6AP1 (ATPase H+ transporting accessory protein 1)
- ATP6AP2 (ATPase H+ transporting accessory protein 2)
- ATP6V0A2 (ATPase H+ transporting V0 subunit a2)
- ATP6V1A (ATPase H+ transporting V1 subunit A)
- ATP6V1E1 (ATPase H+ transporting V1 subunit E1)
- ATP7A (ATPase copper transporting alpha)
- BRAF (B-Raf proto-oncogene, serine/threonine kinase)
- BTNL2 (butyrophilin like 2)
- CA12 (carbonic anhydrase 12)
- CARD11 (caspase recruitment domain family member 11)
- CARD14 (caspase recruitment domain family member 14)
- CASP14 (caspase 14)
- CCL2 (C-C motif chemokine ligand 2)
- CERS3 (ceramide synthase 3)
- CLEC16A (C-type lectin domain containing 16A)
- CTC1 (CST telomere replication complex component 1)
- CTLA4 (cytotoxic T-lymphocyte associated protein 4)
- CTNNB1 (catenin beta 1)
- CYLD (CYLD lysine 63 deubiquitinase)
- CYP27B1 (cytochrome P450 family 27 subfamily B member 1)
- CYP4F22 (cytochrome P450 family 4 subfamily F member 22)
- EFEMP2 (EGF-like fibulin extracellular matrix protein 2)
- ELN (elastin)
- ERBB3 (erb-b2 receptor tyrosine kinase 3)
- ERCC6 (ERCC excision repair 6, chromatin remodeling factor)
- ERCC8 (ERCC excision repair 8, CSA ubiquitin ligase complex subunit)
- F12 (coagulation factor XII)
- FBLN5 (fibulin 5)
- FERMT1 (FERM domain containing kindlin 1)
- FGFR2 (fibroblast growth factor receptor 2)
- FGFR3 (fibroblast growth factor receptor 3)
- FLG (filaggrin)
- GSTM1 (glutathione S-transferase mu 1)
- HLA-A (major histocompatibility complex, class I, A)
- HLA-B (major histocompatibility complex, class I, B)
- HLA-C (major histocompatibility complex, class I, C)
- HLA-DMB (major histocompatibility complex, class II, DM beta)
- HLA-DPB1 (major histocompatibility complex, class II, DP beta 1)
- HLA-DQA1 (major histocompatibility complex, class II, DQ alpha 1)
- HLA-DQA2 (major histocompatibility complex, class II, DQ alpha 2)
- HLA-DQB1 (major histocompatibility complex, class II, DQ beta 1)
- HLA-DQB2 (major histocompatibility complex, class II, DQ beta 2)
- HLA-DRA (major histocompatibility complex, class II, DR alpha)
- HLA-DRB1 (major histocompatibility complex, class II, DR beta 1)
- HLA-DRB5 (major histocompatibility complex, class II, DR beta 5)
- HRAS (HRas proto-oncogene, GTPase)
- HS3ST6 (heparan sulfate-glucosamine 3-sulfotransferase 6)
- HSPA1B (heat shock protein family A (Hsp70) member 1B)
- ICOS (inducible T cell costimulator)
- IFNG (interferon gamma)
- IKBKG (inhibitor of nuclear factor kappa B kinase regulatory subunit gamma)
- IKZF4 (IKAROS family zinc finger 4)
- IL12B (interleukin 12B)
- IL13 (interleukin 13)
- IL16 (interleukin 16)
- IL1B (interleukin 1 beta)
- IL1RN (interleukin 1 receptor antagonist)
- IL2 (interleukin 2)
- IL23R (interleukin 23 receptor)
- IL2RA (interleukin 2 receptor subunit alpha)
- IL31RA (interleukin 31 receptor A)
- IL4 (interleukin 4)
- KLRK1 (killer cell lectin like receptor K1)
- KNG1 (kininogen 1)
- KRAS (KRas proto-oncogene, GTPase)
- KRT10 (keratin 10)
- KRT13 (keratin 13)
- KRT4 (keratin 4)
- LIPN (lipase family member N)
- LTA (lymphotoxin alpha)
- LTBP4 (latent transforming growth factor beta binding protein 4)
- MICA (MHC class I polypeptide-related sequence A)
- MIF (macrophage migration inhibitory factor)
- MTHFR (methylenetetrahydrofolate reductase)
- MYOF (myoferlin)
- NCSTN (nicastrin)
- NIPAL4 (NIPA like domain containing 4)
- NLRP1 (NLR family pyrin domain containing 1)
- NOS3 (nitric oxide synthase 3)
- NOTCH4 (notch receptor 4)
- NRAS (NRAS proto-oncogene, GTPase)
- OSMR (oncostatin M receptor)
- PIK3CA (phosphatidylinositol-4,5-bisphosphate 3-kinase catalytic subunit alpha)
- PLG (plasminogen)
- PNPLA1 (patatin like domain 1, omega-hydroxyceramide transacylase)
- POFUT1 (protein O-fucosyltransferase 1)
- POGLUT1 (protein O-glucosyltransferase 1)
- PRDX5 (peroxiredoxin 5)
- PSEN1 (presenilin 1)
- PSENEN (presenilin enhancer, gamma-secretase subunit)
- PTPN22 (protein tyrosine phosphatase non-receptor type 22)
- PYCR1 (pyrroline-5-carboxylate reductase 1)
- RAET1L (retinoic acid early transcript 1L)
- RECQL4 (RecQ like helicase 4)
- SERPING1 (serpin family G member 1)
- SH3BP2 (SH3 domain binding protein 2)
- SPINK5 (serine peptidase inhibitor Kazal type 5)
- STX17 (syntaxin 17)
- TEK (TEK receptor tyrosine kinase)
- TERC (telomerase RNA component)
- TGM1 (transglutaminase 1)
- TGM5 (transglutaminase 5)
- TLR1 (toll like receptor 1)
- TNF (tumor necrosis factor)
- TRAF1 (TNF receptor associated factor 1)
- TRAF3IP2 (TRAF3 interacting protein 2)
- TSBP1 (testis expressed basic protein 1)
- ULBP3 (UL16 binding protein 3)
- USB1 (U6 snRNA biogenesis phosphodiesterase 1)
- UVSSA (UV stimulated scaffold protein A)

Genes annotated directly: confidence 5, MedlinePlus | confidence 4, UniProtKB-KW (22):
COL17A1, COL7A1, DKC1, GJA1, GJB3, GJB4, ITGA6, ITGB4, KRT17, KRT83, LAMA3, LAMB3, LAMC2, NHP2, NOP10, PLEC, RTEL1, SLURP1, SMARCAD1, TERT, TINF2, WRAP53

Genes annotated directly: confidence 4, UniProtKB-KW (42):
- AAGAB (alpha and gamma adaptin binding protein)
- ABCB6 (ATP binding cassette subfamily B member 6 (LAN blood group))
- ACD (ACD shelterin complex subunit and telomerase recruitment factor)
- AQP5 (aquaporin 5)
- CAST (calpastatin)
- CD151 (CD151 molecule (Raph blood group))
- CTSC (cathepsin C)
- DCLRE1B (DNA cross-link repair 1B)
- DSG1 (desmoglein 1)
- DSP (desmoplakin)
- DST (dystonin)
- ENOSF1 (enolase superfamily member 1)
- EXPH5 (exophilin 5)
- GJB2 (gap junction protein beta 2)
- GJB6 (gap junction protein beta 6)
- ITGA3 (integrin subunit alpha 3)
- JUP (junction plakoglobin)
- KANK2 (KN motif and ankyrin repeat domains 2)
- KDSR (3-ketodihydrosphingosine reductase)
- KLHL24 (kelch like family member 24)
- KRT16 (keratin 16)
- KRT6A (keratin 6A)
- KRT6B (keratin 6B)
- KRT6C (keratin 6C)
- KRT9 (keratin 9)
- LORICRIN (loricrin cornified envelope precursor protein)
- MBTPS2 (membrane bound transcription factor peptidase, site 2)
- PARN (poly(A)-specific ribonuclease)
- PERP (p53 apoptosis effector related to PMP22)
- POMP (proteasome maturation protein)
- RHBDF2 (rhomboid 5 homolog 2)
- RSPO1 (R-spondin 1)
- SASH1 (SAM and SH3 domain containing 1)
- SERPINB7 (serpin family B member 7)
- SNAP29 (synaptosome associated protein 29)
- TAT (tyrosine aminotransferase)
- TRPM4 (transient receptor potential cation channel subfamily M member 4)
- TRPV3 (transient receptor potential cation channel subfamily V member 3)
- TUFT1 (tuftelin 1)
- TYMS (thymidylate synthetase)
- VPS33B (VPS33B late endosome and lysosome associated)
- WNT10A (Wnt family member 10A)

Genes annotated directly: confidence 4, AmyCo (11):
ACTA2 APCS APOA1 APOA4 APOE C3 C9 CST3 INS LAMA1 SERPINA1
